# negative regulation of exo-alpha-sialidase activity

Organism: Mus musculus
Source: miEAA, miRPathDB GO Biological process mature

microRNAs (1):
mmu-miR-133b-3p
